Structure: epandrial ventral lobe
Species: Drosophila melanogaster
Database: Alliance of Genome Resources curated wild-type expression
Description: Lobe ventral to the epandrial dorsal lobe and anterior to the epandrial posterior lobe. It contains about 22 long thin bristles.
Identifier: FBbt:00004842
Synonyms: lateral plate; pouch; toe
Parent terms: is a sclerite; is a integumentary specialization; is a male-specific anatomical entity; part of epandrium

Genes expressed here (2):
- dsx (doublesex): (adult stage, in situ reporter) PMID:24991959; (adult stage, in situ reporter) PMID:27855059
- elav (embryonic lethal abnormal vision): (adult stage, in situ reporter) PMID:27855059
